# peptidyl-histidine dioxygenase activity

Organism: Homo sapiens
Source: Gene Ontology annotations
Aspect: molecular function
Evidence codes: EXP inferred from experiment; IBA biological aspect of ancestor; IDA direct assay; IEA electronic annotation

Catalysis of the reaction: L-histidyl-[protein] + 2-oxoglutarate + O2 = (3S)-3-hydroxy-L-histidyl-[protein] + succinate + CO2.

Genes annotated directly (3):
- HIF1AN (hypoxia inducible factor 1 subunit alpha inhibitor): enables, IDA PMID:21251231; IBA; IEA
- RIOX1 (ribosomal oxygenase 1): enables, EXP PMID:23103944; IDA PMID:23103944; IEA
- RIOX2 (ribosomal oxygenase 2): enables, EXP PMID:23103944; IDA PMID:23103944; IEA

Identifier: GO:0036139
Synonyms: protein-L-histidine (3S)-3-hydroxylase
Parent terms: is a 2-oxoglutarate-dependent dioxygenase activity; is a catalytic activity, acting on a protein
